microRNA set: positive regulation of sequestering of triglyceride (GO:0010890)
Species: Mus musculus
Database: miEAA, GO Annotations indirect mature

microRNAs (36):
- mmu-miR-105
- mmu-miR-1195
- mmu-miR-1199-5p
- mmu-miR-129-5p
- mmu-miR-136-5p
- mmu-miR-139-5p
- mmu-miR-1894-5p
- mmu-miR-1896
- mmu-miR-1938
- mmu-miR-207
- mmu-miR-291a-3p
- mmu-miR-294-3p
- mmu-miR-295-3p
- mmu-miR-298-5p
- mmu-miR-29a-3p
- mmu-miR-302a-3p
- mmu-miR-302b-3p
- mmu-miR-302d-3p
- mmu-miR-3082-5p
- mmu-miR-3089-5p
- mmu-miR-3110-5p
- mmu-miR-340-5p
- mmu-miR-343
- mmu-miR-363-5p
- mmu-miR-467b-5p
- mmu-miR-5125
- mmu-miR-5135
- mmu-miR-546
- mmu-miR-665-3p
- mmu-miR-693-3p
- mmu-miR-706
- mmu-miR-709
- mmu-miR-712-5p
- mmu-miR-759
- mmu-miR-804
- mmu-miR-876-5p
